Cell type: Epithelial cell, Lacrimal gland
Species: Mus musculus
Database: CellMarker 2.0
Cell Ontology: CL:0000066
Papers: Lacrimal Gland Repair Using Progenitor Cells. Stem cells translational medicine 2017 (PMID 28170196) | Defining epithelial cell dynamics and lineage relationships in the developing lacrimal gland. Development (Cambridge, England) 2017 (PMID 28576768)
Tissue: Lacrimal gland
Condition: normal

Marker genes (20):
- Mif (macrophage migration inhibitory factor (glycosylation-inhibiting factor)): single-cell sequencing (PMID 28576768)
- Kcnn4 (potassium intermediate/small conductance calcium-activated channel, subfamily N, member 4): single-cell sequencing (PMID 28576768)
- Scgb2b2 (secretoglobin, family 2B, member 2): single-cell sequencing (PMID 28576768)
- Krt18 (keratin 18): single-cell sequencing (PMID 28576768)
- Epcam (epithelial cell adhesion molecule): experiment (PMID 28170196); single-cell sequencing (PMID 28576768)
- Fxyd3 (FXYD domain-containing ion transport regulator 3): single-cell sequencing (PMID 28576768)
- Pip (prolactin induced protein): single-cell sequencing (PMID 28576768)
- Wfdc1 (WAP four-disulfide core domain 1): single-cell sequencing (PMID 28576768)
- Krt15 (keratin 15): single-cell sequencing (PMID 28576768)
- Crabp2 (cellular retinoic acid binding protein II): single-cell sequencing (PMID 28576768)
- Cited4 (Cbp/p300-interacting transactivator, with Glu/Asp-rich carboxy-terminal domain, 4): single-cell sequencing (PMID 28576768)
- Krt8 (keratin 8): single-cell sequencing (PMID 28576768)
- Pkm (pyruvate kinase, muscle): single-cell sequencing (PMID 28576768)
- Esp6 (exocrine gland secreted peptide 6): single-cell sequencing (PMID 28576768)
- Runx1 (runt related transcription factor 1): experiment (PMID 28170196)
- Cldn10 (claudin 10): single-cell sequencing (PMID 28576768)
- Cldn3 (claudin 3): single-cell sequencing (PMID 28576768)
- Phyh (phytanoyl-CoA hydroxylase): single-cell sequencing (PMID 28576768)
- Krt14 (keratin 14): single-cell sequencing (PMID 28576768)
- Mia (MIA SH3 domain containing): single-cell sequencing (PMID 28576768)
